Organism: Homo sapiens
Source: miEAA, miRPathDB GO Molecular function mature

microRNAs (1):
hsa-miR-30a-3p

microRNA set: fibrinogen binding
